PMC5666637 F2
Homo sapiens, Enrichr library PFOCR Pathways 2023

Study: PMC5666637
Set type: genes read from a pathway figure of a published paper
Resource: https://pfocr.wikipathways.org/

Genes (9):
- SKI (SKI proto-oncogene)
- SMAD2 (SMAD family member 2)
- SMAD3 (SMAD family member 3)
- SMAD4 (SMAD family member 4)
- TGFB1 (transforming growth factor beta 1)
- TGFB2 (transforming growth factor beta 2)
- TGFB3 (transforming growth factor beta 3)
- TGFBR1 (transforming growth factor beta receptor 1)
- TGFBR2 (transforming growth factor beta receptor 2)
